Organism: Homo sapiens
Source: Enrichr library ProteomicsDB 2020
Set type: proteins with high abundance in a cell line or tissue by mass spectrometry
Resource: https://www.proteomicsdb.org/

Genes (433):
ABI3, ABL1, ACCS, ACSL1, ADAR, ADAT1, AFG3L2, AFP, AGA, AGPAT5, AHCTF1, AHDC1, AKT1, ALDH4A1, ALDH6A1, ALG11, ALG3, ANAPC1, ANKLE2, ANKRD35, AP2A1, APOBEC3C, APOBEC3F, APOC2, ARFGAP1,
ARGLU1, ARHGAP10, ARHGAP39, ARID3A, ARIH2, ARL1, ARL3, ARPC1A, ASCC2, ASF1B, ATAD1, ATG101, ATP2B3, ATP6V0C, ATP6V1D, ATR, BAK1, BARD1, BCOR, BTK, C1orf167, C4BPA, CAMK2D, CARM1, CARS1,
CARS2, CASZ1, CBFA2T2, CD226, CD46, CD58, CD79A, CD82, CDC23, CDC27, CEND1, CHMP1A, CHMP2A, CHMP2B, CHMP3, CHMP5, CIRBP, CLCC1, CNOT1, COMMD4, COMMD6, COPG1, COPS2, COPS3, COPS6,
COPS7A, COQ5, COX14, CPT2, CR2, CRYZ, CSNK1D, CSNK2A2, CSPP1, CSTF1, CTSA, CTSH, CUL2, CYB561A3, CYP7B1, DACH1, DARS2, DDX19B, DDX27, DHRS4, DNAAF10, DNAJC19, DNAJC3, DNTTIP1, DPP9,
DRAP1, DZIP3, EAF1, ECSIT, EHD1, EIF2B1, EIF2B3, EIF2B5, EIF3D, ELF1, ELMO1, ELOA, ELOC, ELP2, EMC4, EPC1, ERAP1, ERI1, ERI3, ERLIN2, ERO1B, ETV6, EVI5, F10, F2,
F9, FAAP100, FAM114A2, FAM120A, FAM193A, FBXO11, FCER1G, FDXR, FGR, FHIP2A, FIP1L1, FLAD1, FPGS, FUCA1, FXYD2, GAS6, GBF1, GCA, GFM1, GHDC, GMPPB, GNB3, GOLGA2, GPATCH4, GPR15,
GPR183, GPRIN1, GPRIN3, GTF2IRD1, GUF1, HCFC1, HDAC3, HMGCL, IBA57, IDI1, IFI44, IFIT5, IGBP1, IGFBP3, IGHA2, IGLL5, IGLV3-1, IKBKB, IL4I1, IMP3, INTS11, ISCU, ISG20, ISG20L2, ITGB8,
ITIH3, IVD, KDM6A, KDSR, KMO, KXD1, LAMP3, LAPTM5, LARP1, LARP4B, LARP6, LATS1, LEMD3, LGSN, LLPH, LMTK2, LNPEP, LPXN, LY75, LYRM4, LYST, M6PR, MANSC1, MAP3K5, MAP4,
MBD2, MCCC1, MCCC2, MCEE, MCM5, ME2, MED28, MED6, MEF2D, MEN1, MFAP1, MOGS, MRPL1, MRPL13, MRPL17, MRPL2, MRPL21, MRPL22, MRPL3, MRPL37, MRPL44, MRPL45, MRPL52, MRPL58, MRPS10,
MRPS6, MRTO4, MT-ATP6, MTHFD2, MTIF2, MYOC, NAGK, NDEL1, NDUFA7, NDUFV3, NELFE, NFKB2, NIF3L1, NIP7, NME4, NMNAT1, NOAZFP, NOL11, NOL7, NRDC, NSDHL, NSF, NSUN4, NT5DC4, NUB1,
NUDT9, OMA1, ORC6, OSBPL11, OSBPL3, OXA1L, OXCT1, PAAF1, PACS1, PARN, PARP9, PCID2, PCLO, PDF, PECR, PEX11B, PEX19, PFN3, PGP, PHF12, PHF21A, PHKB, PIK3R2, PLEKHD1, PLEKHF1,
PLXNA2, PMPCA, PMPCB, PMVK, POC5, POLA2, POLI, POLR1B, POLR2F, POR, PQBP1, PRC1, PRCC, PRIM1, PRKAG1, PRKAR1A, PRPF38A, PRPF8, PRRC1, PSMB8, PSMD14, PSMG2, PTPN1, PYCR2, QPCTL,
RAB24, RAB3GAP1, RAB8B, RABL3, RAP1A, RASSF5, RAVER1, REST, RFC2, RFC4, RGL2, RGS14, RIC1, RIGI, RNASEH1, RNF113A, RNF146, RPIA, RPL7L1, RRM1, RSL24D1, RSPRY1, SAR1B, SCFD2, SCO1,
SDHD, SDR39U1, SEC24D, SEL1L, SELENOS, SENP6, SF3B4, SGTA, SH3KBP1, SHCBP1, SHOC2, SIK2, SLAMF1, SLC25A20, SLC25A4, SLC35F2, SLC43A3, SLC7A11, SMC1B, SMN2, SMPD4, SNRNP200, SNX12, SNX14, SNX2,
SNX5, SOS1, SP1, SPP2, SREBF2, SRP68, SRRT, SS18, STAM, STAP1, STARD13, STAT3, STK38L, SUCLG2, SUMF2, TASP1, TBX3, TERF1, TEX264, TFEB, TM7SF2, TM9SF4, TMED5, TMEM70, TMEM87B,
TMOD1, TMOD2, TMX2, TNRC18, TNRC6C, TOE1, TOP2B, TPCN1, TPRKB, TRA2A, TRAF1, TRAPPC12, TRAPPC9, TRERF1, TRIM23, TRIM25, TRPV2, TSNAX, TSPAN31, TTC1, TTC21B, TTC3, TTC33, TTN, TUBGCP3,
TUBGCP4, TXNDC11, TYK2, UBE2G2, UBR5, UCHL5, UFC1, UQCRQ, USF1, USP40, UTP15, VMA22, VPS36, VRK3, VTA1, VTI1A, WARS2, WDR43, WDR5, XPNPEP1, YME1L1, ZBTB2, ZBTB7A, ZCCHC4, ZCCHC9,
ZDHHC20, ZMPSTE24, ZNF280C, ZNF460, ZNF668, ZNF706, ZNF891, ZNHIT6

Gene list: Lymphoblastoid BTO:0000773 X126.126 HM41.GM12878
